Organism: Homo sapiens
Source: ScType database
Tissue: Immune_plus

Expressed markers (18):
- ACSM3 (acyl-CoA synthetase medium chain family member 3)
- CCDC191 (coiled-coil domain containing 191)
- CD19 (CD19 molecule)
- CD24 (CD24 molecule)
- CD27 (CD27 molecule)
- CD38 (CD38 molecule)
- CD79A (CD79a molecule)
- CD79B (CD79b molecule)
- HLA-DQA1 (major histocompatibility complex, class II, DQ alpha 1)
- HLA-DQB1 (major histocompatibility complex, class II, DQ beta 1)
- IgD
- IGLL5 (immunoglobulin lambda like polypeptide 5)
- NSMCE1 (NSE1 component of SMC5/6 complex)
- PAX5 (paired box 5)
- PCDH9 (protocadherin 9)
- PTPRC (protein tyrosine phosphatase receptor type C)
- TCL1A (TCL1 family AKT coactivator A)
- VPREB3 (V-set pre-B cell surrogate light chain 3)

Cell type: Pre-B cells, Immune_plus
